early-onset vitamin B6-dependent epilepsy 4
Xenopus tropicalis, Alliance of Genome Resources disease annotations

A pyridoxine-dependent epilepsy that has material basis in homozygous or compound heterozygous mutation in the ALDH7A1 gene on chromosome 5q23.2.

Identifier: DOID:0070519
Synonyms: AASA dehydrogenase deficiency; antiquitin deficiency; EPEO4; EPILEPSY, EARLY-ONSET, 4, VITAMIN B6-DEPENDENT; PDE-ALDH7A1
Parent terms: is a pyridoxine-dependent epilepsy
Evidence codes: IEA electronic annotation

Associated genes (1):
- aldh7a1 (aldehyde dehydrogenase 7 family member A1): implicated via orthology, IEA based on ALDH7A1 (Hsa)
